# P2

Organism: Caenorhabditis elegans
Source: WormBase anatomy annotations

The second (count from anterior-most) of twelve postembryonic blast cells for ventral cord motorneurons, ventral hypodermis, vulva, male preanal ganglion; ventral hypodermis in L1.

Genes expressed here (36):
- cul-2 (Cullin-2): WBPaper00003829
- dpy-7 (Cuticle collagen dpy-7): WBPaper00002736
- ets-4 (Transcription factor ets-4): WBPaper00004512
- egl-18 (Putative transcription factor egl-18): WBPaper00006429
- hbl-1 (C2H2-type domain-containing protein;Hunchback-like protein): WBPaper00003392; WBPaper00005909
- ceh-20 (Homeobox protein ceh-20): WBPaper00025016
- mab-5 (Homeobox protein mab-5): uncertain, WBPaper00001639
- mig-15 (Serine/threonine-protein kinase mig-15): uncertain, WBPaper00032247
- vab-15 (Homeobox protein vab-15): WBPaper00004685
- unc-6 (Netrin unc-6): WBPaper00002378; WBPaper00036072
- pax-3 (Paired box protein 3 homolog): WBPaper00049356
- lin-39 (Homeobox protein lin-39): WBPaper00027035
- ref-2 (Zinc finger transcription factor ref-2): WBPaper00005355; WBPaper00029055; WBPaper00042262 | uncertain, WBPaper00033076
- mel-11 (cGMP-dependent protein kinase interacting domain-containing protein): WBPaper00003517
- apr-1 (Adenomatous polyposis coli protein;Adenomatous polyposis coli protein-related protein 1): WBPaper00003991
- elt-3 (Transcription factor elt-3): WBPaper00003515
- unc-83 (KASH domain-containing protein;Nuclear migration protein unc-83): WBPaper00005053
- let-70 (Ubiquitin-conjugating enzyme E2 2): WBPaper00002501
- qua-1 (Protein qua-1): WBPaper00027129
- daf-12 (Nuclear hormone receptor HR3;Nuclear hormone receptor family member daf-12): WBPaper00004181
- mcm-4 (DNA replication licensing factor mcm-4): WBPaper00037904
- lin-14 (Protein lin-14): WBPaper00001137; WBPaper00001468
- unc-40 (Netrin receptor unc-40): WBPaper00002571
- lpr-1 (Lipocalin domain-containing protein;Lipocln_cytosolic_FA-bd_dom domain-containing protein): WBPaper00032973
- cye-1 (G1/S-specific cyclin-E): WBPaper00005708
- hlh-3 (Helix-loop-helix protein 3): WBPaper00031977
- nhr-25 (Nuclear hormone receptor family member nhr-25): WBPaper00004124
- daf-3 (Smad protein daf-3): WBPaper00002915
- dpy-19 (C-mannosyltransferase dpy-19): WBPaper00004437
- spat-1 (Protein aurora borealis): WBPaper00037136
- nhr-40 (Nuclear hormone receptor family member nhr-40): WBPaper00028428
- plx-1 (Sema domain-containing protein): WBPaper00005257
- let-502 (Rho-associated protein kinase let-502): WBPaper00003517
- unc-73 (CRAL-TRIO domain-containing protein;DH domain-containing protein;Rho guanine nucleotide exchange factor 26;Triple functional domain protein): WBPaper00003027; WBPaper00026785
- wrt-8 (Warthog protein 8 N-product): WBPaper00003717
- psa-3 (Transcriptional coregulator psa-3): WBPaper00027741

Identifier: WBbt:0006771
Parent terms: is a ventral cord blast cell
